autosomal recessive nonsyndromic deafness 110
Xenopus laevis, Alliance of Genome Resources disease annotations

An autosomal recessive nonsyndromic deafness characterized by prelingual, bilateral hearing loss that has material basis in homozygous or compound heterozygous mutation in the COCH gene on chromosome 14q12.

Identifier: DOID:0111644
Synonyms: autosomal recessive deafness-110; DFNB110; HEARING LOSS, AUTOSOMAL RECESSIVE 110
Parent terms: is a autosomal recessive nonsyndromic deafness
Evidence codes: IEA electronic annotation

Associated genes (2):
- coch.L (cochlin L homeolog): implicated via orthology, IEA based on COCH (Hsa)
- coch.S (cochlin S homeolog): implicated via orthology, IEA based on COCH (Hsa)
